Structure: arc ant DL
Species: Caenorhabditis elegans
Database: WormBase anatomy annotations
Description: Embryonic cell of pedigree ABalpaappaa, interface between pharynx and hypodermis, form anterior part of the buccal cavity.
Identifier: WBbt:0004572
Synonyms: ABalpaappaa
Parent terms: is a anterior arcade cell; is a embryonic cell

Genes expressed here (1):
- pha-4 (Defective pharyngeal development protein 4): WBPaper00057339
